Set: PMC3175541__F7
Species: Homo sapiens
Database: Harmonizome dataset PFOCR Pathway Figure Associations 2023
Description: NK2 homeobox 1 (NKX2-1)-Sam Pointed Domain Ets-like Factor (SPDEF)-associated gene network analyzed using Ingenuity Pathway Analysis (Pathway Figure Optical Character Recognition, )
Study: PMC3175541
Link: https://pfocr.wikipathways.org/figures/PMC3175541__F7.html
Set type: pathway

Genes (16):
AREG, CREBBP, ORM1, SCIN, AGR2, TLN1, MATN4, ICOS, MMP12, ORM2, CCKAR, CLCA1, NKX2-1, IFNG, SPDEF, ITGA7
